TGIF2 (TGFB induced factor homeobox 2)
Homo sapiens, ChEA3 tissue library, hematopoietic

Content: genes co-expressed with the factor in samples of this tissue

Co-expressed genes (300):
GDF9, LCE2A, ELOBP1, RP11-108N13.1, GIMD1, ZNF772, CRB1, FAM218A, CRIP1P4, RP11-80H5.5, GANC, RP11-476B13.2, RP11-738O11.12, AC005609.2, KGD4, ENPP7P13, RP4-560B9.4, RP11-864G5.7, DYNLL1P5, KRTAP19-7, OR5B3, DEFB128, PTCD2P1, RP11-213L8.1, TERF2,
PALS1, ATP5MC1P6, PRAMEF13, OR5M5P, SEC24D, SAPCD2P1, ELOBP4, GPR119, RP11-616M17.1, RP1-290F12.3, CTC-451A6.5, LACRT, RP4-597N16.1, LRRC3C, PIGCP2, SUMO2P17, OR8B8, YBEY, CH17-472G23.1, RPL12P48, MRPL45P1, RP11-9M16.3, JAG1, RP11-24M17.5, AL022344.2,
OR8B9P, EXD3, RP11-344N17.13, RP11-164H5.1, BFSP1, AC124944.4, RPS3AP29, AP000936.5, FRG1, RP1-127L4.10, RP11-693J15.3, ZNF587P1, GABRA6, AGAP14P, RP11-568G11.4, THSD7A, RP13-24G8.2, MTCO1P23, PNPT1P1, RP11-1110J8.1, MTCO2P23, RP11-38O23.3, FOXH1, SEC14L5, NPEPPS,
TRMT112P7, BEND7, FEM1AP3, CTD-3057O21.1, SLC13A3, PLAC8L1, RP11-229C3.4, OSER1, KRT8P29, RPL7P6, RP11-375D13.1, SMG1P6, ERP29P1, MAPDA, RP11-200A13.2, RP11-510I6.3, RP11-155G14.1, SPIN4, RPL7P23, AC079987.2, KBTBD2, CTB-113I20.1, EIF4A3P1, RP11-313I2.7, HSPE1P10,
ZBED8L, RPL7P9, CTBP2P2, GPR62, ENO1P4, RP11-281B1.2, VPS13D, RP11-51O6.1, OR8A2P, OR5AC4P, CTD-2356P16.6, GS1-54N10.1, CTC-360J11.6, ZNF101, RPL7P51, AC009965.1, PPP1R3B, ERO1B, OR7E111P, NPAP1, ZCCHC3, ABT1P1, UBOX5, RP11-767C6.1, ZNF85,
RP5-961K14.2, SPICE1, PRORSD1P, EEF1A1P8, UBTFL8, RPL7P1, CTD-2011G17.1, HMGXB4, RP11-174N3.4, ZNF221, AF186192.5, MKRN4P, EEF1A1P9, BCL9, RPL7P54, UAP1, AC006449.1, AC006449.2, AVL9, DNAJC22, P2RX5-TAX1BP3, N4BP2L2, CA6, PPP2R2A, AC010468.1,
EEF1A1P11, KBTBD12, CFAP68, SNRPCP6, EEF1A1P6, EEF1A1P13, TSNAXIP1, GIN1, ACSM5, SKIL, CFAP418, ZNF252P, NUPR2, TRBV6-8, SV2C, TAAR2, RPS3AP6, CHRND, RP11-86K22.1, RP11-11A5.1, KIF16B, RP11-378J18.6, SUMO2P12, NUP188, EEF1A1P22,
GLULP4, NR2F6, RPL15P3, RP1-177A13.1, TIPE1, RP3-357I16.1, ZNF169, RP11-756A22.7, CATSPERB, THUMPD2, RP4-791C19.1, BCRP3, SMARCAD1, HSD17B13, GEMIN6, UMPS, RP11-50D9.1, EEF1A1P4, CTD-2593A12.3, RP1-130G2.1, RPL21P119, EEF1A1P19, C17orf67, QRICH1, RP11-380N8.6,
DHX15, RP11-460N20.7, RPL7P44, RPL7P15, CEP76, OR8B4, TPO, RPS3AP5, BRIP1, AC002543.2, THUMPD3P1, RPS3AP26, ZNF510, PRR3, CRYBB1, RP11-483G21.3, ZG16B, FSHR, EEF1A1P12, IQANK1, COMMD3, LRRC36, HMGB3P18, ZNF619, SYNC,
KIAA0232, SLC7A9, CTD-2192J16.15, RPL3P2, RP11-355O1.7, PCDHB9, RP11-453O22.1, SNX18P23, REG1CP, ALDH7A1, EML1, PRXL2A, RP11-381E24.1, RP11-100N21.1, PRKCZ, RP11-347C12.1, RP3-423B22.5, ZNF723, NF1P5, CHCHD2P1, RP1-278E11.3, RP11-757O6.6, RP11-299J3.6, RPL21P135, THUMPD1,
SCIN, FAM163A, DYNC1I2P1, FASTKD2, LGI1, OR2J3, ERP27, HAMP, ALDH5A1, EEF1B2P6, ZDHHC8BP, MKRN3, ADAMTSL5, CENPCP1, RP4-809F4.1, PIGR, GRM4, VSTM2B, RPL7AP58, RPL7P32, AC016894.1, TOMM20P1, KRT18P51, RP11-613M5.2, COL27A1,
DISP2, RP11-153M3.1, AC007969.5, TMEM25, RFX2, ZNF2, SLC1A6, TDRD1, DENND2C, SPATS2L, MON1A, TNRC6B, TYRO3, RP1-296G17.3, PPIL4, RAB36, POP4, CTD-2270N23.1, DNAAF10, RP11-597G23.1, ZNF135, ADNP2, TCF23, AC009263.2, CHRNB4
